Organism: Homo sapiens
Source: Enrichr library Reactome 2022
Set type: genes taking part in a curated pathway
Resource: https://reactome.org/download-data

Genes (65):
- PSMA1 (proteasome 20S subunit alpha 1)
- PSMA8 (proteasome 20S subunit alpha 8)
- PSMD4 (proteasome 26S subunit ubiquitin receptor, non-ATPase 4)
- PSMD2 (proteasome 26S subunit ubiquitin receptor, non-ATPase 2)
- RPS27A (ribosomal protein S27a)
- PSMB2 (proteasome 20S subunit beta 2)
- PHF20 (PHD finger protein 20)
- PSMF1 (proteasome inhibitor subunit 1)
- PSMA4 (proteasome 20S subunit alpha 4)
- PSMD6 (proteasome 26S subunit, non-ATPase 6)
- CCNE1 (cyclin E1)
- PSME1 (proteasome activator subunit 1)
- ATM (ATM serine/threonine kinase)
- PSMD8 (proteasome 26S subunit, non-ATPase 8)
- PSMA6 (proteasome 20S subunit alpha 6)
- ZNF385A (zinc finger protein 385A)
- CDKN2A (cyclin dependent kinase inhibitor 2A)
- PSMD14 (proteasome 26S subunit, non-ATPase 14)
- UBC (ubiquitin C)
- PSMB11 (proteasome subunit beta 11)
- PSMD7 (proteasome 26S subunit, non-ATPase 7)
- PSMD5 (proteasome 26S subunit, non-ATPase 5)
- CHEK2 (checkpoint kinase 2)
- CCNA2 (cyclin A2)
- SEM1 (SEM1 26S proteasome subunit)
- PSMD12 (proteasome 26S subunit, non-ATPase 12)
- UBA52 (ubiquitin A-52 residue ribosomal protein fusion product 1)
- PSMD3 (proteasome 26S subunit, non-ATPase 3)
- PSMD9 (proteasome 26S subunit, non-ATPase 9)
- PSMC6 (proteasome 26S subunit, ATPase 6)
- PSMC3 (proteasome 26S subunit, ATPase 3)
- UBB (ubiquitin B)
- PSMB4 (proteasome 20S subunit beta 4)
- PSMA3 (proteasome 20S subunit alpha 3)
- CCNA1 (cyclin A1)
- PSMA5 (proteasome 20S subunit alpha 5)
- PSMD11 (proteasome 26S subunit, non-ATPase 11)
- PSMD10 (proteasome 26S subunit, non-ATPase 10)
- PSMB3 (proteasome 20S subunit beta 3)
- PSMC2 (proteasome 26S subunit, ATPase 2)
- PSMC1 (proteasome 26S subunit, ATPase 1)
- PSME2 (proteasome activator subunit 2)
- PSME4 (proteasome activator subunit 4)
- PSMB7 (proteasome 20S subunit beta 7)
- MDM2 (MDM2 proto-oncogene)
- PSMC5 (proteasome 26S subunit, ATPase 5)
- PSMB6 (proteasome 20S subunit beta 6)
- PSMB10 (proteasome 20S subunit beta 10)
- PSMB5 (proteasome 20S subunit beta 5)
- PSMB9 (proteasome 20S subunit beta 9)
- PSMB1 (proteasome 20S subunit beta 1)
- CDK2 (cyclin dependent kinase 2)
- CDKN1A (cyclin dependent kinase inhibitor 1A)
- PCBP4 (poly(rC) binding protein 4)
- CCNE2 (cyclin E2)
- PSMB8 (proteasome 20S subunit beta 8)
- PSMA7 (proteasome 20S subunit alpha 7)
- PSMC4 (proteasome 26S subunit, ATPase 4)
- PSMD13 (proteasome 26S subunit, non-ATPase 13)
- PSME3 (proteasome activator subunit 3)
- MDM4 (MDM4 regulator of p53)
- CDKN1B (cyclin dependent kinase inhibitor 1B)
- CARD16 (caspase recruitment domain family member 16)
- PSMA2 (proteasome 20S subunit alpha 2)
- TP53 (tumor protein p53)

Gene set: p53-Dependent G1 DNA Damage Response R-HSA-69563
